Pathway: Methylcitrate cycle
Species: Homo sapiens
Database: PANTHER Pathway, Enrichment Map gene sets
Identifier: P02754

Genes (2):
ACO1, IREB2
